SLC38A3 (Homo sapiens): relations recorded in curated interaction databases

SLC38A3 interacts with CACNG6 (BioGRID) [PMID 33961781]; CD81 (IntAct) [PMID 32900848]; COL6A2 (IntAct/BioGRID) [PMID 21988832]; HMGN1 (IntAct/BioGRID) [PMID 21988832]; NEDD4 (BioGRID) [PMID 20737472]; SCN3B (IntAct/BioGRID) [PMID 28514442, 33961781]; SETDB1 (IntAct/BioGRID/HPRD) [PMID 16169070]; TSPAN15 (BioGRID) [PMID 33961781]; ZRANB1 (BioGRID) [PMID 35944360].